GO term: phospholipase C-activating endothelin receptor signaling pathway
Species: Bos taurus
Database: Gene Ontology annotations
Description: A phospholipase C-activating receptor G protein-coupled receptor signaling pathway initiated by endothelin binding to its receptor on the surface of a target cell, and ending with the regulation of a downstream cellular process, e.g. transcription.
Identifier: GO:0160135
Parent terms: is a phospholipase C-activating G protein-coupled receptor signaling pathway; is a endothelin receptor signaling pathway
Aspect: biological process
Evidence codes: ISS sequence or structural similarity

Genes annotated directly (1):
- PLCB4 (phospholipase C beta 4): involved in, ISS
